UNC45A (Homo sapiens): relations recorded in MSigDB transcription factor motif sets

UNC45A has its expression controlled by POU2F1; SP1; TCF3; ZEB1; ZIC2.